SAP130 (Homo sapiens): relations recorded in MSigDB transcription factor motif sets

SAP130 has its expression controlled by EGR4; ELK1; GTF2A1; GTF2A2; MAZ; MTF1; PAX4; SP1; STAT4; STAT6; ZEB1; ZIC1.